Feline panleukopenia virus: curated Gene Ontology annotations
Source: UniProt-GOA
Evidence codes: ISS sequence or structural similarity

host cell nucleus (cellular component, GO:0042025)
- NS1 (Initiator protein NS1): located in, ISS

ATP hydrolysis activity (molecular function, GO:0016887)
- NS1: enables, ISS
